regulation of G1/S transition of mitotic cell cycle
Rattus norvegicus, Gene Ontology annotations

Any signaling pathway that modulates the activity of a cell cycle cyclin-dependent protein kinase to modulate the switch from G1 phase to S phase of the mitotic cell cycle.

Identifier: GO:2000045
Parent terms: is a regulation of mitotic cell cycle phase transition; is a regulation of cell cycle G1/S phase transition
Regulates: regulates G1/S transition of mitotic cell cycle
Child terms with annotated genes: positive regulation of G1/S transition of mitotic cell cycle (56); negative regulation of G1/S transition of mitotic cell cycle (70)
Aspect: biological process
Evidence codes: IBA biological aspect of ancestor; IEA electronic annotation; ISO sequence orthology

Genes annotated directly (3):
- Cdkn2b (cyclin-dependent kinase inhibitor 2B): involved in, IBA
- Psme1 (proteasome activator subunit 1): involved in, IBA
- Psme2 (proteasome activator subunit 2): involved in, IBA

Genes annotated directly: involved in, ISO (11):
Appl1, Ccnh, Cdk7, Cdkn1a, Cdkn1b, Cdkn2a, Plk5, Ppp2ca, Ptpn6, Tcf3, Tm4sf5

Genes annotated directly: acts upstream of, ISO (5):
Pkd1, Rb1, Id2, Klf11, E2f1

Genes annotated directly: acts upstream of or within, ISO (9):
Men1, Tjp3, Ak1, Pdpn, Bid, Hacd1, Ecd, Ccnd1, Senp2

Genes annotated directly: involved in, IEA; ISO (7):
Mnat1, Kif14, Cdkn2d, Ambra1, Ino80, Appl2, Cdkn2c

Further genes annotated to more specific terms (118):
- Acvr1 (activin A receptor type 1)
- Adam17 (ADAM metallopeptidase domain 17)
- Adamts1 (ADAM metallopeptidase with thrombospondin type 1 motif, 1)
- Aif1 (allograft inflammatory factor 1)
- Akt1 (AKT serine/threonine kinase 1)
- Ankrd17 (ankyrin repeat domain 17)
- Anp32b (acidic nuclear phosphoprotein 32 family member B)
- Anxa1 (annexin A1)
- Apc (APC regulator of WNT signaling pathway)
- Apex1 (apurinic/apyrimidinic endodeoxyribonuclease 1)
- Bcl2 (BCL2, apoptosis regulator)
- Brd7 (bromodomain containing 7)
- Btn2a2 (butyrophilin, subfamily 2, member A2)
- Cacnb4 (calcium voltage-gated channel auxiliary subunit beta 4)
- Ccl2 (C-C motif chemokine ligand 2)
- Ccnd2 (cyclin D2)
- Ccnd3 (cyclin D3)
- Ccne1 (cyclin E1)
- Ccne2 (cyclin E2)
- Cdc73 (cell division cycle 73)
- Cdk2ap2 (cyclin-dependent kinase 2 associated protein 2)
- Cpap (centrosome assembly and centriole elongation protein)
- Cpsf3 (cleavage and polyadenylation specific factor 3)
- Crebbp (CREB binding lysine acetyltransferase)
- Crlf3 (cytokine receptor-like factor 3)
- Ctdsp1 (CTD small phosphatase 1)
- Ctdsp2 (CTD small phosphatase 2)
- Ctdspl (CTD small phosphatase like)
- Cul4a (cullin 4A)
- Cul4b (cullin 4B)
- Cyp1a1 (cytochrome P450, family 1, subfamily a, polypeptide 1)
- Dact1 (dishevelled-binding antagonist of beta-catenin 1)
- Dcun1d3 (defective in cullin neddylation 1 domain containing 3)
- Ddr2 (discoidin domain receptor tyrosine kinase 2)
- Ddx3x (DEAD-box helicase 3, X-linked)
- Dgkz (diacylglycerol kinase zeta)
- Dlg1 (discs large MAGUK scaffold protein 1)
- E2f7 (E2F transcription factor 7)
- Egfr (epidermal growth factor receptor)
- Eif4g1 (eukaryotic translation initiation factor 4 gamma 1)
- Ezh2 (enhancer of zeste 2 polycomb repressive complex 2 subunit)
- Fam107a (family with sequence similarity 107, member A)
- Fbxo31 (F-box protein 31)
- Fbxo7 (F-box protein 7)
- Fgf10 (fibroblast growth factor 10)
- Fhl1 (four and a half LIM domains 1)
- Gigyf2 (GRB10 interacting GYF protein 2)
- Gjc2 (gap junction protein, gamma 2)
- Gpnmb (glycoprotein nmb)
- Haspin (histone H3 associated protein kinase)
- Inhba (inhibin subunit beta A)
- Jade1 (jade family PHD finger 1)
- Kank2 (KN motif and ankyrin repeat domains 2)
- Kcna5 (potassium voltage-gated channel subfamily A member 5)
- Klf4 (KLF transcription factor 4)
- Kmt2e (lysine methyltransferase 2E)
- Larp7 (La ribonucleoprotein 7, transcriptional regulator)
- Lsm10 (LSM10, U7 small nuclear RNA associated)
- Lsm11 (LSM11, U7 small nuclear RNA associated)
- Mblac1 (metallo-beta-lactamase domain containing 1)
- Mdm2 (MDM2 proto-oncogene)
- Mepce (methylphosphate capping enzyme)
- Mir137 (microRNA 137)
- Mir15b (microRNA 15b)
- Mir16-2 (microRNA 16-2)
- Mir193a (microRNA 193a)
- Mir208a (microRNA 208a)
- Mir214 (microRNA 214)
- Mir221 (microRNA 221)
- Mir222 (microRNA 222)
- Mir26a1 (microRNA 26a-1)
- Mir26b (microRNA 26b)
- Mir295-1 (microRNA 295-1)
- Mir295-2 (microRNA 295-2)
- Mir29a (microRNA 29a)
- Mir29b-3 (microRNA mir-29b-3)
- Mir29b1 (microRNA 29b-1)
- Mir29b2 (microRNA 29b-2)
- Mir30c1 (microRNA 30c-1)
- Mir30c2 (microRNA 30c-2)
- Mir451a (microRNA 451a)
- Mtbp (MDM2 binding protein)
- Muc1 (mucin 1, cell surface associated)
- Myo16 (myosin XVI)
- Pim1 (Pim-1 proto-oncogene, serine/threonine kinase)
- Plcb1 (phospholipase C beta 1)
- Plk3 (polo-like kinase 3)
- Plrg1 (pleiotropic regulator 1)
- Ppp2r3b (protein phosphatase 2, regulatory subunit B'', beta)
- Prkdc (protein kinase, DNA-activated, catalytic subunit)
- Prmt2 (protein arginine methyltransferase 2)
- Pten (phosphatase and tensin homolog)
- Rbl1 (RB transcriptional corepressor like 1)
- Rbl2 (RB transcriptional corepressor like 2)
- Rdx (radixin)
- Rfwd3 (ring finger and WD repeat domain 3)
- Rgcc (regulator of cell cycle)
- Rgccl1 (regulator of cell cycle like 1)
- Rpa2 (replication protein A2)
- Rpl17 (ribosomal protein L17)
- Rps27l (ribosomal protein S27-like)
- Rptor (regulatory associated protein of MTOR, complex 1)
- Rrm1 (ribonucleotide reductase catalytic subunit M1)
- Rrm2 (ribonucleotide reductase regulatory subunit M2)
- Sass6 (SAS-6 centriolar assembly protein)
- Sde2 (spliceosome associated SDE2)
- Slfn9 (schlafen family member 9)
- Stil (STIL, centriolar assembly protein)
- Stox1 (storkhead box 1)
- Tert (telomerase reverse transcriptase)
- Tfdp1 (transcription factor Dp-1)
- Tp53 (tumor protein p53)
- Trex1 (three prime repair exonuclease 1)
- Triap1 (TP53 regulated inhibitor of apoptosis 1)
- Ube2e2 (ubiquitin-conjugating enzyme E2E 2)
- Wac (WW domain containing adaptor with coiled-coil)
- Zc3h12d (zinc finger CCCH type containing 12D)
- Zfp655 (zinc finger protein 655)
